dense core granule membrane (GO:0032127)
Homo sapiens, miEAA, GO Annotations indirect mature

microRNAs (16):
- hsa-let-7b-3p
- hsa-miR-106b-5p
- hsa-miR-142-3p
- hsa-miR-3065-5p
- hsa-miR-3129-3p
- hsa-miR-335-5p
- hsa-miR-421
- hsa-miR-4272
- hsa-miR-4719
- hsa-miR-4760-3p
- hsa-miR-493-5p
- hsa-miR-505-3p
- hsa-miR-513b-5p
- hsa-miR-548m
- hsa-miR-5583-5p
- hsa-miR-7159-5p
